# nephrotic syndrome type 15

Organism: Danio rerio
Source: Alliance of Genome Resources disease annotations
Evidence codes: IEA electronic annotation

A familial nephrotic syndrome that has material basis in homozygous or compound heterozygous mutation in the MAGI2 gene on chromosome 7q21.

Associated genes (2):
- magi2a (membrane associated guanylate kinase, WW and PDZ domain containing 2a): implicated via orthology, IEA based on MAGI2 (Hsa)
- magi2b (membrane associated guanylate kinase, WW and PDZ domain containing 2b): implicated via orthology, IEA based on MAGI2 (Hsa)

Identifier: DOID:0080271
Synonyms: MAGI2-RELATED CONDITION; nephrotic syndrome 15; NPHS15
Parent terms: is a autosomal recessive disease; is a familial nephrotic syndrome
